# MP_ABSENT_PRIMORDIAL_OVARIAN_FOLLICLES

Organism: Mus musculus
Source: MSigDB 2026.2.Mm, Mammalian Phenotype Ontology

absence of the ovarian follicle that is indiscernible to the naked eye and develops into to primary, secondary, and finally mature vesicular follicles

Members (9):
- Tex12 (testis expressed 12)
- Figla (folliculogenesis specific basic helix-loop-helix)
- Foxl2 (forkhead box L2)
- Redic1 (regulator of DNA class I crossover intermediates 1)
- Lhx8 (LIM homeobox protein 8)
- Cdk2 (cyclin dependent kinase 2)
- Elavl2 (ELAV like RNA binding protein 2)
- Rad21l (RAD21-like (S. pombe))
- Adrm1 (adhesion regulating molecule 1 26S proteasome ubiquitin receptor)

Exact source: MP:0011122
